Organism: Danio rerio
Source: Alliance of Genome Resources disease annotations
Evidence codes: IEA electronic annotation

Associated genes (1):
- rad51 (RAD51 recombinase): implicated via orthology, IEA based on RAD51 (Hsa)

Disease: mirror movements 2
A congenital mirror movement disorder that has material basis in heterozygous mutation in the RAD51 gene on chromosome 15q15.
Identifier: DOID:0070637
Synonyms: MRMV2
Parent terms: is a autosomal dominant disease; is a congenital mirror movement disorder; is a Dyskinesias
